Compound: itraconazole
Species: Homo sapiens
Database: DSigDB
Evidence: ChEMBL activity

Targets (2):
- AVPR2 (arginine vasopressin receptor 2)
- KDR (kinase insert domain receptor)
